# Hodgkin Lymphoma

Organism: Homo sapiens
Source: Enrichr library Elsevier Pathway Collection
Set type: genes taking part in a curated pathway
Resource: http://www.transgene.ru/disease-pathways/

Genes (110):
ITPR1, MAPK1, CCL5, MDM2, FGF2, STAT5B, NGF, POU2AF1, EBNA-1, TNFRSF17, CD40, LMP-2A, GAB1, PDLIM7, AKT1, TRAF3, BMI1, NOTCH1, MSC, CHUK, PDPK1, ITGAL, IL21R, ITGB2, IL10,
TRAF2, CXCL8, BAD, CSF2, BCL2, CD28, FASLG, STAT5A, EBF1, BCL6, BID, IL21, TGFB2, TNFSF8, MAP3K14, LGALS1, SMAD2, BCL2L1, JAG1, TRAF6, MAP3K7, PLCG1, JAK1, MAPK3, FADD,
PTPRK, NFKBIA, TNF, BCL3, MCL1, PAX5, ADAM17, TNFRSF13B, BIRC5, RASGRP1, CASP8, RASGRF1, CCL17, TGFB1, TGFB3, TNFRSF8, IL13, DTX1, SCIMP, CD40LG, TNFSF13, ICAM1, RIPK1, GATA3, TRAF5,
TP53, BLNK, FAS, MAP2K2, TCF3, JAK2, XIAP, SOCS1, CASP10, SYK, NFKBIE, CDKN2A, SRC, SPI1, TGFBR2, TNFAIP3, ID2, MTOR, CCL22, CCL20, BAX, TNFSF13B, TNFSF11, POU2F2, CD80,
GATA2, NTRK1, CFLAR, IL13RA1, TNFRSF11A, LYN, IL5, IRF4, CASP9, RAF1
